GeneRIF Biological Term Annotations
Organism: Homo sapiens
Source: Harmonizome
Statements describing functions of genes distilled from biomedical publications

slnmm: ANXA1, EZR, HNRNPA1, TUBB4B
enteropathica: SLC30A4, SLC39A4
lamellae: SPP1, TGM2, WASF1
erbstatin: KCNA1, KCNA4
slim1: FHL1, USP15
dzip1: DZIP1, PPP2R5A
  DAZ interacting zinc finger protein 1.  (NCBI Entrez Gene Database, 22873)
ccs: CCS, GDF15, MITF, SOD1, TFE3
  copper chaperone for superoxide dismutase. Copper chaperone for superoxide dismutase specifically delivers Cu to copper/zinc superoxide dismutase and may activate copper/zinc superoxide dismutase through direct insertion of the Cu cofactor. [provided by RefSeq, Jul 2008] (NCBI Entrez Gene Database, 9973)
timothy: CACNA1C, CACNA2D1
isoliquiritigenin: AR, IL6, KLK3
  A member of the class of chalcones that is trans-chalcone hydroxylated at C-2', -4 and -4'. (Chemical Entities of Biological Interest Ontology, CHEBI_310312)
fmo3: CYP3A4, FMO1, FMO3, POR
cchcr1: BRD4, CCHCR1, EGFR, TCF19
  coiled-coil alpha-helical rod protein 1.  (NCBI Entrez Gene Database, 54535)
crebzf: CREBZF, SMAD9, TP53
  CREB/ATF bZIP transcription factor.  (NCBI Entrez Gene Database, 58487)
sangivamycin: AKT1, CASP3, CASP7, MAPK1, MAPK3
tnp2: H1-9P, MIR122, TNP1, TNP2
  transition protein 2 (during histone to protamine replacement).  (NCBI Entrez Gene Database, 7142)
soybean: ALOXE3, AP1M2, IL10
salmonea: NFE2L2, NFKB1
channelopathies: SCN1A, SCN4A, SCN5A, TRPV4
ncih446: CAV1, ESR1, MAPK1, MAPK3, PGR
nlgn1: ITGA6, NLGN1
  neuroligin 1. This gene encodes a member of a family of neuronal cell surface proteins. Members of this family may act as splice site-specific ligands for beta-neurexins and may be involved in the formation and remodeling of central nervous system synapses. [provided by RefSeq, Jul 2008] (NCBI Entrez Gene Database, 22871)
neurohypophysis: IGF1, NGFR
  The portion of the pituitary gland that is composed of the infundibulum and posterior lobe and is concerned with the secretion of various hormones. (BRENDA Tissue and Enzyme Source Ontology, BTO_0000937)
grebe: BMPR1B, GDF5
bergmann: HGF, MUC1, PARD6A, PTPN11, UFL1
sciellin: PPL, SCEL, SPRR3
suv39h2: HDAC2, HDAC7, KDM3A, SFTPA1, SUV39H1, SUV39H2
  suppressor of variegation 3-9 homolog 2 (Drosophila).  (NCBI Entrez Gene Database, 79723)
neuroepithelioma: CASP9, IGF1, IGF1R, IGFBP2, LEP, UGCG
plxnd1: PLXND1, SEMA3E
  plexin D1.  (NCBI Entrez Gene Database, 23129)
rufy3: RAB5A, RUFY3
  RUN and FYVE domain containing 3.  (NCBI Entrez Gene Database, 22902)
impa2: IMPA1, IMPA2
  inositol(myo)-1(or 4)-monophosphatase 2. This locus encodes an inositol monophosphatase. The encoded protein catalyzes the dephosphoylration of inositol monophosphate and plays an important role in phosphatidylinositol signaling. This locus may be associated with susceptibility to bipolar disorder. [provided by RefSeq, Jan 2011] (NCBI Entrez Gene Database, 3613)
def6: DEF6, ITK, RAC1
  differentially expressed in FDCP 6 homolog (mouse). DEF6, or IBP, is a guanine nucleotide exchange factor (GEF) for RAC (MIM 602048) and CDC42 (MIM 116952) that is highly expressed in B and T cells (Gupta et al., 2003 [PubMed 12923183]).[supplied by OMIM, Mar 2008] (NCBI Entrez Gene Database, 50619)
selam1: ICAM1, SELE, VCAM1
